# HOXC10 (homeobox C10)

Organism: Homo sapiens
Source: RegNetwork

Targets (3):
EGFR CDC27 HOXB8
